# glucuronate-2-sulfatase activity

Organism: Xenopus tropicalis
Source: Gene Ontology annotations
Aspect: molecular function
Evidence codes: IBA biological aspect of ancestor; IEA electronic annotation

Catalysis of the hydrolysis of the 2-sulfate groups of the 2-O-sulfo-D-glucuronate residues of chondroitin sulfate, heparin and heparitin sulfate.

Genes annotated directly (1):
- arsk (arylsulfatase family member K): enables, IEA; IBA

Identifier: GO:0015024
Synonyms: glucuronate-2-sulphatase activity
Parent terms: is a sulfuric ester hydrolase activity
